Organism: Mus musculus
Source: Rat Genome Database disease ontology annotations
Evidence codes: EXP inferred from experiment; IMP mutant phenotype; ISO sequence orthology

Genes annotated directly (9):
- Cdkn2a (cyclin dependent kinase inhibitor 2A): ISO from CTD PMID:25240281
- Eed (embryonic ectoderm development): ISO from CTD PMID:25240281
- Foxr2 (forkhead box R2): ISO from CTD PMID:23685747
- Hgf (hepatocyte growth factor): ISO PMID:9308731
- Met (met proto-oncogene, receptor tyrosine kinase): disease progression, ISO PMID:9308731
- Nf1 (neurofibromin 1): ISO from CTD PMID:20176786
- Pten (phosphatase and tensin homolog): disease progression, IMP PMID:22700876
- Suz12 (SUZ12 polycomb repressive complex 2 subunit): ISO from CTD PMID:25240281
- Trp53 (transformation related protein 53): EXP from CTD PMID:20176786

Further genes annotated to more specific terms (47):
Ctnnb1 Smarcb1 Gdnf Cav1 Smarce1 Kdm6b Cdkn1a Lrsam1 Ext1 Rora Wt1 Brpf1 Notch1 Bdnf Map2k2 Lztr1 Snca Six1 Artn Cbl Gabbr1 Kit Nf2 Mxi1 Vegfa
Ptpn11 Igf1 Kdr Kdm4b Atad5 Pot1a Rnf135 Arid1b Nras Ercc2 Pecam1 Cyp2e1 Dcaf8 Bglap Tlk2 Slc19a3 Fgfr1 Axl Brip1 Serpine1 Igfbp3 Spred1

Disease: Nerve Sheath Neoplasms
Neoplasms which arise from nerve sheaths formed by SCHWANN CELLS in the PERIPHERAL NERVOUS SYSTEM or by OLIGODENDROCYTES in the CENTRAL NERVOUS SYSTEM. Malignant peripheral nerve sheath tumors, NEUROFIBROMA, and NEURILEMMOMA are relatively common tumors in this category.
Identifier: DOID:9004217
Synonyms: nerve sheath neoplasm; nerve sheath tumor; nerve sheath tumors; peripheral nerve sheath neoplasm; peripheral nerve sheath tumors; tumors of the nerve sheath
Parent terms: is a peripheral nervous system neoplasm; is a Nerve Tissue Neoplasms
Child terms with annotated genes: neuroma (33); peripheral nerve sheath neoplasm (34)
